Gene list: skeletal muscle fiber
Species: Homo sapiens
Database: Harmonizome dataset TISSUES Text-mining Tissue Protein Expression Evidence Scores
Description: Skeletal muscle fibers are cylindrical multinucleate cells containing contracting myofibrils, across which run transverse striations, enclosed in a sarcolemma. (BRENDA Tissue and Enzyme Source Ontology, BTO_0002319)
Set type: tissue
Association: protein-tissue associations from automated text-mining of biomedical literature
Measurement: association by text-mining

Genes (379):
DMD, MYBPC1, DNAH8, MYH2, CS, CASQ1, RYR1, MYOG, CAV3, MYL12A, QDPR, CASQ2, CACNA1S, MYH6, MYOD1, DAG1, MB, UTRN, MSTN, FBXO32, PABPN1, DYSF, MYEF2, CA3, SGCA,
ATP2A1, MUSK, INS, NFAT5, MYLK2, TPM1, CORO6, PPARGC1A, MYL1, PYGB, MYF5, PYGL, ACHE, PYGM, RAPSN, HDAC4, TRDN, MYOZ1, NFATC1, GAA, PVALB, TTN, TNNT2, FOXO1, UCP3,
AHNAK2, XIRP2, MYF6, PAX7, COX6A2, ASB15, MYH7, PPARG, PFKM, SNTA1, PLN, DACH2, ZFPM1, PPARD, IGF1, MYOZ2, LAMA2, ATP11A, NEB, MYO1H, SLC16A3, SPTB, EIF6, SYNE1, MYLK,
ENO3, MYOZ3, TFDP3, MYH1, SLC16A4, MGAM, JSRP1, HDAC5, YIPF1, RPL36, SIX1, FLNC, FOXJ3, HADH, NRAP, FABP3, SSPN, SGCB, TPM2, RNF135, MYL2, ETFDH, TNNT3, TNNT1, S100A1,
MYH3, COX6A1, SRL, SLIRP, HK1, MYH4, CMYA5, CHRNE, CAST, RING1, MEF2A, PPP3CA, PPARA, PPFIBP2, MEF2C, AMPD1, EYA1, TMOD4, TRIM63, MYO10, TBC1D1, ATP2A2, CALM3, CALM2, COLQ,
CALM1, VCL, TMOD3, PKLR, PPP3CB, SGCG, MTM1, AKT1, OSTN, SLN, FKBP1C, XIRP1, LAMA5, GAPDH, SLC16A1, MYRF, PKM, NOS3, ATG14, KRT77, TFAM, EHD4, SLC2A11, SOD2, SLC25A20,
COL15A1, PFDN4, SLC2A1, MDH2, EYA3, TFB1M, CALD1, DNM2, SKI, TEAD1, LPL, SLC2A12, BCHE, INSR, MTOR, SDHA, FIS1, PIK3C2A, SNTB2, ANK1, GFPT1, MFN1, CAV1, DNASE1L1, SNTB1,
AAMP, SDHB, ATIC, NDFIP1, NOS1, DDIT4, NOMO1, TRIM72, NOP56, AKAP7, CAV2, SLC16A6, EHD2, MYOM1, TFB2M, TMOD1, RAB35, SCN4A, MUSTN1, FST, SUN1, IGFBP5, AHNAK, CAT, EPYC,
PPARGC1B, HOXC10, PNMA2, HK2, SGCD, MYH8, DOK7, ACTG1, EMD, VDAC3, OGDH, LDHA, MLC1, PRDM1, CKM, HOXD8, TPM3, RBPJL, MDH1, AQP4, COX4I1, RCAN1, SOX6, DMPK, COX5B,
SLC27A1, IRS1, HSPA1A, PLIN4, TBX15, TNNI2, GLRX2, HSPB2, DTNB, DES, CRYAB, HOXC9, ANKRD2, MYL11, ASL, CASP3, TRIP12, SLC16A7, KTN1, IGFBP4, PTK2, MYL9, GLB1, EHD1, PPIF,
FGF2, RCAN2, RPS6KB1, ACAA2, HDAC9, RCN1, PHGDH, CAMK2B, CHKB, CRCP, DCN, PLIN5, CFL2, HMGCR, MFN2, H1-2, SLC16A8, CHRNA4, ADAM23, POU5F1B, TUBE1, SRSF3, ACP3, SLC2A6, OBSCN,
SLC22A4, NRG2, HMOX2, FOXO3, SERPINA3, GAPDHS, PRKCD, ATP5F1B, IGF2, ST8SIA2, TNNI3, MLX, SIRT1, ACTB, KCNJ11, CALCRL, DNASE1L3, LAMA4, BNIP3, COL6A1, TNNI1, PLIN2, MCM8, GPX1, ACE,
ITGA7, HADHA, GNPDA1, CNTF, UBIAD1, RBBP9, ACVR2B, EPOR, ADCY4, ADCY7, IVD, ADCY5, ADCY1, ADCY9, ADCY3, ADCY10, ADCY8, ADCY6, TSPAN7, NMUR2, ADSS2, SLC2A5, BAG2, PGAM2, PGAM1,
ESRRG, BPGM, LIPG, CAPN2, LSAMP, SLC22A5, NT5C1A, ADAM22, HOXC6, IDH2, ACADVL, DNM1L, NRF1, NFATC4, DKK2, EIF4EBP1, MYL3, ADGRV1, ESRRB, TNFRSF12A, FSTL3, FOXO4, FHL1, TST, NDUFS3,
HNRNPU, GH1, BBOX1, PANX1, LDB3, TERF2, CAMK4, SMN1, HOXA5, BAG1, HMX1, PPP3R1, DKK3, SMN2, CTSC, ESRRA, UCP2, FBL, AGO2, SLC16A2, CKB, GOT2, SIRT3, DLK1, NCOR1,
HOXD9, FBLL1, GPX5, IDE
